Structure: trigeminal nerve ophthalmic division
Species: Mus musculus
Database: Alliance of Genome Resources curated wild-type expression
Identifier: EMAPA:17800
Parent terms: part of trigeminal nerve
Aspect: anatomical structure

Genes expressed here (15):
- Ccl2 (C-C motif chemokine ligand 2): (TS23, RNA in situ) PMID:21267068
- Chst8 (carbohydrate sulfotransferase 8): (TS23, RNA in situ) PMID:21267068
- Cntn2 (contactin 2): (TS21, immunohistochemistry) PMID:8089271
- Kbtbd4 (kelch repeat and BTB (POZ) domain containing 4): (TS23, RNA in situ) PMID:21267068
- Kcna1 (potassium voltage-gated channel, shaker-related subfamily, member 1): (TS22, immunohistochemistry) PMID:9671659; (TS22, RNA in situ) PMID:9671659
- Lmo4 (LIM domain only 4): (TS27, RNA in situ) PMID:10512198
- Lyn (Lyn proto-oncogene, Src family tyrosine kinase): (TS20, immunohistochemistry)
- Lypd1 (Ly6/Plaur domain containing 1): (TS23, RNA in situ) PMID:21267068
- Nefm (neurofilament, medium polypeptide): (TS19, immunohistochemistry) PMID:11683995; (TS19, immunohistochemistry) PMID:19036983; 7 more
- Ntrk2 (neurotrophic tyrosine kinase, receptor, type 2): (TS21, RNA in situ) PMID:2171894; (TS22, RNA in situ) PMID:2555172
- Ptprj (protein tyrosine phosphatase receptor type J): (TS19, RNA in situ) PMID:9823776
- S100b (S100 protein, beta polypeptide, neural): (TS22, immunohistochemistry) PMID:11027232
- Slc25a39 (solute carrier family 25, member 39): (TS23, RNA in situ) PMID:21267068
- Tubb3 (tubulin, beta 3 class III): (TS22, immunohistochemistry) PMID:11027232
- Zdhhc2 (zinc finger, DHHC domain containing 2): (TS23, RNA in situ) PMID:21267068
